anomalous
Homo sapiens, Harmonizome dataset GeneRIF Biological Term Annotations

Set type: biological term
Association: gene-biological term associations from literature-supported statements describing functions of genes
Measurement: association by literature curation

Genes (36):
- ANKRD1 (ankyrin repeat domain 1)
- APOH (apolipoprotein H)
- ARNT2 (aryl hydrocarbon receptor nuclear translocator 2)
- ATM (ATM serine/threonine kinase)
- C11orf68 (chromosome 11 open reading frame 68)
- CLCN1 (chloride voltage-gated channel 1)
- DAO (D-amino acid oxidase)
- DAOA (D-amino acid oxidase activator)
- DYNLRB1 (dynein light chain roadblock-type 1)
- E2F1 (E2F transcription factor 1)
- FGA (fibrinogen alpha chain)
- GJA1 (gap junction protein alpha 1)
- IGF2R (insulin like growth factor 2 receptor)
- KCNJ12 (potassium inwardly rectifying channel subfamily J member 12)
- KCNJ2 (potassium inwardly rectifying channel subfamily J member 2)
- KRAS (KRas proto-oncogene, GTPase)
- LBR (lamin B receptor)
- LMO2 (LIM domain only 2)
- MYC (MYC proto-oncogene, bHLH transcription factor)
- NTNG2 (netrin G2)
- OGG1 (8-oxoguanine DNA glycosylase)
- PAIP1 (poly(A) binding protein interacting protein 1)
- PDX1 (pancreatic and duodenal homeobox 1)
- PTGS2 (prostaglandin-endoperoxide synthase 2)
- RBBP9 (RB binding protein 9, serine hydrolase)
- RBFOX1 (RNA binding fox-1 homolog 1)
- S100A2 (S100 calcium binding protein A2)
- SERPINA1 (serpin family A member 1)
- SIM1 (SIM bHLH transcription factor 1)
- SIM2 (SIM bHLH transcription factor 2)
- SMAD4 (SMAD family member 4)
- STAT3 (signal transducer and activator of transcription 3)
- TBX20 (T-box transcription factor 20)
- TP53 (tumor protein p53)
- TTR (transthyretin)
- VSX1 (visual system homeobox 1)
